PMC5762897-41598 2017 18610 MOESM5 ESM.xlsx-SUM159 Migratory Versus CSC-Down-Regulated Overlap Migratory And 44 24
Homo sapiens, Enrichr library Rummagene signatures

Study: PMC5762897
Set type: gene sets mined from supplementary tables of open-access papers
Resource: https://rummagene.com/

Labelled down (50):
ABCA9, AKR1C1, AKR1C2, AKR1C3, AKR1C4, ALDH5A1, APOE, BMP2, CACNG8, CASP4, CASP5, CD24, CDH8, CTDSPL, DDR1, DDR2, DUSP6, ERG, F11R, FAS, FUCA1, GGT7, IGFBP2, IRF2, L1CAM,
LHPP, MAP3K5, NCOA7, NHS, NOTCH1, NUP210, PAG1, PARD6B, PTPRU, RAB3D, RUBCN, SEMA3F, SEMA6B, SEMA6D, SHISA2, SLC39A8, SLC7A7, SLC9A9, SPRY1, SRD5A3, TFPI2, TGFA, TIMP3, TMEM40, TNFAIP2
